# antibody-dependent cellular cytotoxicity

Organism: Mus musculus
Source: Gene Ontology annotations
Aspect: biological process
Evidence codes: IBA biological aspect of ancestor; IDA direct assay; IEA electronic annotation; IMP mutant phenotype; ISO sequence orthology

Cytolysis of target cells by natural killer cells, eosinophils, neutrophils, monocytes, or macrophages following engagement of antibodies bound to the target cells by Fc receptors on the effector cells.

Genes annotated directly (7):
- Fcgr1 (Fc receptor, IgG, high affinity I): acts upstream of or within, IMP PMID:11911823; IMP PMID:11911824 | involved in, IBA; IEA
- Fcgr2b (Fc receptor, IgG, low affinity IIb): involved in, IBA
- Fcgr3 (Fc receptor, IgG, low affinity III): acts upstream of or within, IMP PMID:8769481; IMP PMID:9743367 | involved in, IBA
- Fcgr4 (Fc receptor, IgG, low affinity IV): involved in, IBA
- Ighe (Immunoglobulin heavy constant epsilon): involved in, ISO
- Ighg1 (immunoglobulin heavy constant gamma 1 (G1m marker)): acts upstream of or within, IDA PMID:9743367
- Ighg2a (immunoglobulin heavy constant gamma 2A): acts upstream of or within, IDA PMID:11911824; IDA PMID:9743367

Identifier: GO:0001788
Synonyms: ADCC; antibody dependent cell death; antibody dependent cell killing; antibody-dependent cell death; antibody-dependent cell killing; type VI hypersensitivity
Parent terms: is a type IIa hypersensitivity; is a leukocyte mediated cytotoxicity
